Organism: Homo sapiens
Source: Alliance of Genome Resources disease annotations
Evidence codes: IAGP association of genotype and phenotype; IEA electronic annotation

Associated genes (1):
- LAMP2 (lysosome associated membrane protein 2): implicated via orthology, IEA based on Lamp2 (Mmu), Lamp2 (Rno), lamp2 (Dre) | implicated, IAGP

Disease: Danon disease
A lysosomal storage disease that is characterized by cardiomyopathy, skeletal myopathy and intellectual disability and has material basis in mutations in the LAMP2 gene.
Identifier: DOID:0050437
Synonyms: Antopol disease; glycogen storage cardiomyopathies; glycogen storage cardiomyopathy; glycogen storage disease IIB; Glycogen Storage Disease Limited to the Heart; glycogen storage disease type 2B
Parent terms: is a cardiomyopathy; is a X-linked dominant disease; is a glycogen storage disease; is a lysosomal storage disease; is a X-Linked Intellectual Developmental Disorders
